Organism: Homo sapiens
Source: Enrichr library lncHUB lncRNA Co-Expression
Set type: genes whose expression correlates most with the named gene across public RNA-seq samples
Resource: https://amp.pharm.mssm.edu/lnchub/

Genes (100):
PUS7L, NHLRC2, PLEKHA3, ZNF717, TRIM13, ZNF283, ZNF91, BDP1, PROX2, TAS2R3, PHC3, NUFIP2, INO80D, RLIM, SLC9C1, TAS2R50, SPMIP2, CPLANE1, RBM12B, AGO3, OCLM, SNX13, LPP, GLIPR1L1, CCDC144A,
ZNF451, ZNF81, MKLN1, ZNF852, KMT2C, SREK1, HAPSTR1, ZNF780B, BLTP1, GPR82, TAS2R46, PBOV1, KRABD5, SHPRH, SMG1, ADAM20, ZNF484, BCLAF3, WDR74, ANKRD61, LCOR, ZNF460, PRSS48, DGKH, TAS2R13,
NF1, MYSM1, SPDYE1, NOTCH2NLA, LNPEP, GPR52, VPS13B, FSIP2, CCDC7, KCNRG, VPS13C, ARL13A, PURA, NFAT5, BRWD3, GCNT7, N4BP2L2, KIAA0825, POU5F2, ANKAR, ZNF518A, TAS2R31, C11orf65, ZNF782, UBN2,
SPDYE5, ZDHHC21, TAS2R30, TAS2R4, ATXN1, ZNF891, TMEM161B, RO60, ATRX, TAS2R19, RC3H1, BRWD1, ZBTB20, TYW5, MAP3K2, ZNF493, ZNF678, MON2, VPS13A, USP45, DNAJB14, ANKRD36, ZBTB37, GDAP2, MBD5

Gene set: TCEAL3-AS1
